# oxidative stress resistance: normal (menadione)

Organism: Saccharomyces cerevisiae S288C
Source: Saccharomyces Genome Database phenotype annotations

Genes whose perturbation gives this phenotype (1):
- SIR2 (NAD-dependent histone deacetylase SIR2): null, classical genetics, exponential phase, stress resistance is unmodified in exponentially growing cells PMID:16286010

Parent terms: is a oxidative stress resistance: normal
